Phenotype: Paralytic ileus
Species: Homo sapiens
Database: Human Phenotype Ontology gene annotations
Identifier: HP:0002590
Parent terms: is a Ileus

Genes with this phenotype in their diseases (4):
- FAH (fumarylacetoacetate hydrolase): tyrosinemia type I (OMIM:276700)
- HMBS (hydroxymethylbilane synthase): acute intermittent porphyria (autosomal dominant) (OMIM:176000)
- ARPC5 (actin related protein 2/3 complex subunit 5): immunodeficiency 113 with autoimmunity and autoinflammation (OMIM:620565, 1/2)
- MTRFR (mitochondrial translation release factor in rescue): Combined oxidative phosphorylation defect type 7 (ORPHA:254930, occasional); combined oxidative phosphorylation defect type 7 (OMIM:613559, 2/3)
